Transcription factor: FOSL2 (FOS like 2, AP-1 transcription factor subunit)
Species: Homo sapiens
Database: ChEA3 tissue library, pancreas
Content: genes co-expressed with the factor in samples of this tissue

Co-expressed genes (300):
ABL1, DAB2IP, SNX33, DAPK3, ZFP36L1, CGN, ITPKC, MIDN, ZNF219, MLLT1, ZNF710, MRTFA, INAVA, PIP5K1C, WDTC1, KIF1C, MAN2B1, KIAA0930, CNOT12, LZTS2, IL4R, SERPINF1, FBLIM1, SLC12A4, RAB43,
SEMA4C, C1R, TMPRSS2, ERF, CDR2L, SLC25A23, ABHD4, SH3GL1, BTBD2, RRBP1, LAMB2, ZBTB47, ATXN7L3, STRN4, CSNK1E, PPARD, ZNF703, CTDSP1, DCHS1, NHSL3, KIAA1217, SLC22A23, ZYX, ADAMTS7, TEAD3,
CSNK1G2, ASAP3, MAP4, ZSWIM4, SACK1G, CASKIN2, MEX3D, PLD2, SCARF2, MED25, SIX5, C1RL, SPINT1, RPS6KA2, RBPMS, PRSS8, SRC, EFEMP2, EGLN3, ROR2, TRAF4, LRP1, SEMA6C, VGLL4, CACNB3,
GATA6, PHETA1, CIC, LIMK2, CAMKK2, SMTN, ZNF358, ZFP36L2, TCF3, IER5L, RHOC, AP2A1, GTPBP1, EFS, QSOX1, CARD10, TNFRSF10B, MIER2, SMOC2, CCDC9, SMARCA4, DENND2B, SH3PXD2B, RNPEPL1, DOT1L,
EPHB4, ARHGEF17, ACKR3, FBLN2, DLL1, TMEM94, PFKL, PTGIS, TBC1D16, KLF6, EFNA1, OAF, OTUD5, H6PD, RUNX1, MMP23B, METRNL, CDC42EP1, DTX4, OSBPL5, CASZ1, PACS2, SEMA3F, HECTD3, KALRN,
ARHGEF16, PRR5, QARS, ZBED1, AXIN1, NIBAN2, TJP3, THBS3, HDAC7, CCAR2, TRIP10, EPHA1, PACS1, SOCS3, KDM4B, MECOM, NCK2, TTC7A, SDCBP2, ADAMTS1, ANKS1A, AEBP1, KLHL25, DOCK6, BCL3,
DVL3, BMP1, SEMA3B, POLRMT, TFE3, PRR12, ZNF768, FZR1, MAP3K6, DCAF5, ANKRD9, CAMSAP3, MDFI, SERINC2, EBF4, BICRA, TP53I11, MYO9B, IFT140, DGKQ, ZNF609, SHROOM3, PDE11A, NFKB2, RP5-1187M17.10,
WIZ, PRMT2IP, RARA, NATD1, GATA4, ADGRA2, DMWD, AGAP3, REXO1, DNM2, NCKAP5L, RPS6KA1, RAF1, USP53, PLCG1, INPP5E, BBC3, CRAMP1, SUN2, PPP1R12C, BHLHE40, MARK2, TSPAN11, SOX21, TANC1,
ZFPM1, CHRD, FZD7, MIB2, EVC, KCNQ1, VAV2, PLEKHG6, ZNF496, SCAF1, DMPK, TAFA5, TOP3B, ZNF513, ARHGEF18, COL6A2, MEGF8, RARB, F11R, SRF, ADCY5, AP3D1, TEAD2, NELFB, KLF5,
EMID1, KMT2B, ARHGEF40, OLFML2B, ZNF316, SBNO2, C1S, CREB3L1, ZNF865, SVIL, MYRF, RFNG, SLC9A1, IGSF9, RUSC2, MED15, POLG, GAS6, AKAP17A, GALM, AKT1, CLIC6, ZBTB7B, MICALL1, ELF3,
FSTL3, MXD4, TST, LPAR2, RBMS1, INPPL1, ARHGAP39, RNF31, SMG6, TICAM1, MFHAS1, MGRN1, PKP3, UBALD1, SH3D19, RAI1, AUTS2, DENND4B, WDR81, STXBP2, PDGFRA, FOXA1, HEPH, FGFR2, ETS2,
GRAMD1A, MBD3, BCAR1, PPP1R26, NECTIN2, ELN, ANAPC2, CAPN9, ATN1, SMO, ZNF282, LZTR1, FLNA, CPZ, SHANK2, CEP170B, PGAP6, FARP1, RAI14, PRKCSH, TBC1D17, TRABD2B, MARK4, TRIOBP, LRRC45
